Gene set: NCIH1573 LUNG TenPx12
Species: Homo sapiens
Database: Enrichr library CCLE Proteomics 2020
Set type: proteins with high abundance in a cell line or tissue by mass spectrometry
Resource: https://portals.broadinstitute.org/ccle

Genes (796):
A2ML1, ABCA12, ABCB6, ABCB7, ABCC1, ABCC2, ABCC5, ABCC8, ABCD1, ABCG1, ABHD13, ABHD3, ABHD4, ACAD11, ACAD9, ACBD4, ACCS, ACOT1, ACSF2, ACSL1, ADAM9, ADGRE2, ADGRG2, ADGRV1, ADIPOR1,
AFAP1L1, AFG3L2, ALAS1, ALDH18A1, ALDH3B1, ALG10, ALG11, ALG12, ALG3, ALPK2, ALS2CL, AMFR, ANGEL1, ANGPTL4, ANKRD22, ANKRD35, ANO10, ANTKMT, AP1AR, APOA2, APOB, APOL2, APOOL, ARAP2, ARHGAP32,
ARL13B, ARL6IP1, ARL6IP5, ARMC10, ARMCX3, ARPP21, ATAD1, ATAD3B, ATF7, ATP11B, ATP12A, ATP1A1, ATP1A3, ATP1A4, ATP2A2, ATP2C2, ATP5F1A, ATP5F1C, ATP5F1E, ATP5MF-PTCD1, ATP5MG, ATP5MK, ATP5PB, ATP6AP1, ATP6V0A1,
ATP6V0D1, ATP7A, AUP1, AURKAIP1, B4GALT6, BAK1, BAZ2A, BBOX1, BBS4, BCAP29, BCL6, BET1, BHMT2, BLTP1, BLTP2, BMAL2, BNIP1, BOK, BRI3, BRWD3, C10orf88, C15orf61, C18orf32, C2CD2L, C3,
C6orf141, CAPN8, CASD1, CAV1, CAV2, CAVIN2, CBR4, CCDC167, CCNL2, CCNY, CCNYL1, CDK10, CDNF, CDS1, CENATAC, CENPN, CENPW, CEPT1, CERK, CES1, CHCHD6, CHP1, CHPT1, CHST2, CISD2,
CLCA2, CLCC1, CLK4, CLOCK, CLYBL, CMTM4, COIL, COL17A1, COMTD1, COQ8B, COX15, COX18, COX20, COX7A2L, CPD, CPE, CPS1, CRY1, CS, CSGALNACT1, CSNK1A1, CSNK1E, CSNK1G3, CSNK2A2, CST3,
CT45A1, CT45A5, CTAG2, CTDNEP1, CTDSP1, CWC22, CX3CL1, CXCL3, CYB5R3, CYP24A1, CYP4F12, CYP4F22, CYP4F3, CYP4X1, D2HGDH, DAD1, DALRD3, DAPP1, DBX1, DCAF11, DCAF17, DCN, DDO, DDOST, DDX28,
DDX50, DECR1, DEDD, DHODH, DHRS1, DHX16, DHX38, DNAH3, DNAJA3, DNAJC14, DNAJC16, DNASE1L1, DPAGT1, EBAG9, ECHDC2, EFR3A, EGFR, EI24, ELMOD2, ELOVL1, ELOVL6, EMC2, EMC4, EMC7, ENPEP,
ENTPD2, ENTPD3, ENTPD6, EP400P1, EPB41L4A, EPM2A, ERBB4, ERCC6, ERG28, ERGIC1, ERGIC2, ERO1A, ERRFI1, ETFBKMT, ETFDH, ETFRF1, EXD2, EXOSC10, EXTL2, FA2H, FAM13A, FAM162A, FAM186A, FAM219B, FAM241B,
FAM50B, FAN1, FASTKD2, FBRSL1, FBXO28, FBXW4, FCF1, FGA, FGFBP1, FICD, FKBP5, FKTN, FLT3, FLVCR1, FMO4, FOLH1, FOS, FREM1, FUCA1, FURIN, FUT3, GAGE2A, GALNT11, GALNT14, GALNT16,
GATB, GDAP1, GDPD1, GDPD3, GEMIN8, GGCX, GHDC, GHITM, GJB3, GK5, GLA, GLI4, GLYATL2, GM2A, GNA15, GNAI3, GNPTG, GOT2, GPAA1, GPAM, GPAT3, GPR155, GPR39, GRAMD4, GRAP,
GTF2IRD2B, GTPBP10, GTPBP8, GUF1, GZF1, H2AB2, H6PD, HACL2, HADHA, HADHB, hCG 1988162, HERC2, HERC3, HIVEP2, HK1, HK3, HLA-DQB1, HMGN5, HOGA1, HOXC11, HPSE, HS2ST1, HSD11B2, HSD17B12, HSD17B4,
HYAL2, HYCC2, ICMT, IDH3G, IER3IP1, IFNAR1, IGSF9, IMP3, INO80, INTS3, INTS6L, ITGA5, ITGAL, ITIH3, JAGN1, JAK1, JOSD1, KAT2A, KCNMA1, KCNN4, KCNQ1, KCTD18, KIAA0319, KIDINS220, KRT3,
KRT72, LAMA3, LAMTOR1, LANCL2, LAT2, LCLAT1, LDAH, LEPROT, LETM1, LGR4, LHFPL2, LIAS, LIPA, LIPH, LMF2, LMTK2, LMTK3, LNP, LONP2, LPCAT2, LRRC41, LRRC59, LRRIQ1, LRRK2, LSS,
LYAR, LYRM1, MACO1, MAEA, MAGEA9, MAGEB2, MAIP1, MAP3K10, MARCHF5, MARVELD1, MAST2, MBD1, MBOAT2, MCTP1, MDFIC, MED30, MET, METAP1D, MFAP3, MFAP3L, MFF, MFN2, MFSD11, MICU1, MIDEAS,
MIGA1, MINPP1, MISO1, MMGT1, MMP7, MPV17, MR1, MREG, MRM1, MRPL18, MRPL20, MRPL33, MRPS17, MRPS21, MRPS30, MRPS5, MSLN, MST1R, MT-ATP6, MT-ATP8, MTERF4, MTFP1, MTG1, MTIF2, MTNAP1,
MTX3, MUC1, MUL1, MUM1, MUS81, MYCBP2, MYNN, MYO19, MYO5C, MYOF, NAGPA, NAPEPLD, NBAS, NDFIP2, NEO1, NEU3, NFE2L2, NIPA1, NIPA2, NIPAL3, NLK, NLRX1, NMNAT1, NOC3L, NOL12,
NPAS2, NPC1L1, NR0B1, NR2C2, NSDHL, NSF, NSUN4, NSUN7, NUDT12, NUDT7, NUDT8, NUMB, OAS1, ODC1, OMA1, OSGEPL1, OSTC, P4HA1, PAFAH2, PAQR7, PARP16, PC, PCDHGA10, PCOLCE2, PCYOX1L,
PDC, PDE6C, PDGFC, PDK1, PDPR, PDS5A, PDZD8, PEDS1, PEMT, PER3, PET100, PET117, PEX11B, PEX12, PEX14, PEX2, PEX26, PGBD3, PHB2, PHLDA1, PHLDA2, PHOX2B, PI4K2A, PI4K2B, PI4KA,
PIEZO1, PIGB, PIGG, PIGK, PIGM, PIGS, PIGT, PIGW, PITPNM2, PLCXD1, PLEKHH3, PLPP6, PNKD, PNPLA2, POGLUT1, POGLUT2, POLG, POLR3A, POM121, POM121C, POMGNT1, POMGNT2, PON2, PPP4R4, PREB,
PRELID3B, PRG2, PRKCH, PRKG2, PRODH, PROM2, PRPF40B, PRXL2C, PSCA, PSEN1, PSEN2, PTPRB, PTPRM, PUS3, PUSL1, PXDC1, QPCTL, RAB10, RAB12, RAB13, RAB15, RAB19, RAB1A, RAB1B, RAB24,
RAB27B, RAB33B, RAB39A, RAB3D, RAB43, RAB5IF, RAB6B, RAB8A, RAC3, RALB, RAP2C, RBM19, RBM45, RDH14, RDH16, RECQL5, RER1, RFC1, RFT1, RGL2, RGS17, RHOD, RHOF, RHOT1, RHPN1,
RINT1, RMDN1, RMDN2, RMND5B, RNF19A, RNFT1, RNFT2, RPGRIP1L, RPL26L1, RPN1, RPUSD4, RXYLT1, RYK, SAA1, SACK1A, SAMD8, SC5D, SCAMP1, SCAMP2, SCAP, SCEL, SCFD2, SCNN1A, SCNN1G, SCO2,
SDR39U1, SEC11A, SEC11C, SEC22A, SEC61A1, SEC61B, SECTM1, SEMA4B, SEMA6D, SENP7, SERPINA3, SFMBT2, SFTPD, SFXN2, SFXN3, SGMS1, SGMS2, SGPP2, SGSM1, SGSM3, SH2D5, SH3TC1, SLC12A4, SLC12A6, SLC16A3,
SLC19A2, SLC20A1, SLC20A2, SLC22A5, SLC25A12, SLC25A13, SLC25A14, SLC25A16, SLC25A18, SLC25A19, SLC25A26, SLC25A28, SLC25A3, SLC25A31, SLC25A33, SLC25A37, SLC25A4, SLC25A44, SLC25A6, SLC26A11, SLC26A2, SLC29A2, SLC30A6, SLC33A2, SLC35A2,
SLC35D1, SLC35E2B, SLC35F2, SLC35H1, SLC36A4, SLC37A4, SLC38A7, SLC39A13, SLC39A8, SLC41A2, SLC41A3, SLC46A3, SLC52A3, SLC5A6, SLC61A1, SLC67A2, SLC6A6, SLC7A11, SLC7A2, SLC9A6, SLCO4A1, SLX4IP, SMDT1, SMIM12, SMIM20,
SMIM7, SNAP23, SNPH, SORL1, SOWAHB, SPCS2, SPCS3, SPG7, SPIRE1, SPRED2, SPRYD7, SPTBN2, SPTLC3, SQOR, SRBD1, SRD5A3, SREBF1, SREBF2, SRPRB, ST3GAL1, ST3GAL2, ST3GAL4, ST6GALNAC1, ST7, STAG1,
STARD3, STIM2, STK16, STRADB, STT3A, STX4, SUCLG2, SULT1E1, SUPV3L1, SUSD2, SYNJ2BP, TAF4B, TAFAZZIN, TAPT1, TASOR, TBC1D8, TCEANC2, TCN1, TCTN3, TDRD12, TERF2, TEX2, TF, TGFA, TLR2,
TM2D3, TMC1, TMC6, TMCO1, TMEM101, TMEM129, TMEM134, TMEM161A, TMEM161B, TMEM168, TMEM175, TMEM177, TMEM208, TMEM219, TMEM237, TMEM258, TMEM39A, TMEM41A, TMEM41B, TMEM45B, TMEM67, TMEM97, TMPPE, TMT1A, TMTC2,
TMUB2, TMX1, TNNT2, TOB2, TOMM40L, TOMM7, TOP1, TP53I3, TPCN1, TRABD, TRAF7, TRAP1, TRIAP1, TRIM29, TRIM8, TRIML2, TRIP12, TRMT2A, TRMT2B, TRPM2, TRPM7, TSPYL2, TTC13, TTC7A, TWNK,
TXNRD2, TYW1, UBAC2, UBE2J2, UBE4A, UBIAD1, UBN1, UBXN2A, UFSP2, UPK1B, UPK3BL1, USP12, USP33, USP34, VAMP3, VAMP8, VANGL1, VAPA, VARS2, VAV3, VEPH1, VEZT, VPS13A, VPS45, VTI1B,
WAPL, WDFY2, WDR43, XAB2, XRN2, YIF1A, YIF1B, YIPF1, YIPF2, YIPF4, YIPF5, ZDHHC16, ZDHHC23, ZDHHC24, ZDHHC7, ZFYVE27, ZMPSTE24, ZNF106, ZNF513, ZNF701, ZNF865
